SOX6 (SRY-box transcription factor 6)
Homo sapiens, RegNetwork

Targets (14):
SOX6, CTBP2, CDK4, CENPK, DAZAP2, CDKN1A, TP53, SUMO2, SUMO1, SUMO3, CTNNB1, CCND1, SOX5, CCNA2
